FACT complex
Sus scrofa, Gene Ontology annotations

A histone chaperone complex that facilitates nucleosome disassembly and reassembly upon DNA or RNA polymerase passage.

Identifier: GO:0035101
Synonyms: Facilitates chromatin transcription complex
Parent terms: is a transcription elongation factor complex; part of chromatin
Aspect: cellular component
Evidence codes: IBA biological aspect of ancestor; IEA electronic annotation

Genes annotated directly (4):
- MMS22L (MMS22 like, DNA repair protein): colocalizes with, IEA
- SSRP1 (structure specific recognition protein 1): part of, IBA; IEA
- SUPT16H (SPT16 homolog, facilitates chromatin remodeling subunit): part of, IEA; IBA
- TONSL (tonsoku like, DNA repair protein): colocalizes with, IEA
